# positive regulation of cell junction assembly

Organism: Macaca mulatta
Source: Gene Ontology annotations
Aspect: biological process
Evidence codes: IEA electronic annotation

Any process that activates or increases the frequency, rate or extent of cell junction assembly.

Genes annotated directly (1):
- CRB3 (crumbs cell polarity complex component 3): involved in, IEA

Further genes annotated to more specific terms (55):
SYNDIG1 KDR COL16A1 NPHP1 GRID2 WNT4 LRRC4B EPHB1 FERMT2 GPRASP3 IRX3 SLITRK5 VSTM5 ACE2 LRRC4C ACVRL1 PTPRJ CLSTN3 SLITRK2 CNTNAP2 VEGFA BDNF HRG SEMA4D PPM1F
AGT CUX2 SLITRK3 EPHB3 CDC45 DLG5 NPHP4 DLG4 THY1 WNT7A ROCK1 CLSTN2 IL17A CLSTN1 TSC1 EPHB2 ABL1 IL1RAP ANKRD28 GHRL MYOC SRPX2 NRP1 TEK SLITRK4
SEMA4A SLITRK6 TBX5 EPHA2 GDF2

Identifier: GO:1901890
Synonyms: up regulation of cell junction assembly; up-regulation of cell junction assembly; upregulation of cell junction assembly
Parent terms: is a positive regulation of cellular component biogenesis; is a positive regulation of cellular component organization; is a regulation of cell junction assembly
Regulates: positively regulates cell junction assembly
Child terms with annotated genes: positive regulation of focal adhesion assembly (16); positive regulation of synapse assembly (27); positive regulation of bicellular tight junction assembly (7); positive regulation of gap junction assembly (5)
